# PML

Organism: Homo sapiens
Source: Harmonizome dataset MSigDB Cancer Gene Co-expression Modules
Set type: co-expressed gene
Association: gene-gene associations by co-expression of genes across collections of microarray samples
Measurement: gene expression by microarray or RNA-seq

promyelocytic leukemia. The protein encoded by this gene is a member of the tripartite motif (TRIM) family. The TRIM motif includes three zinc-binding domains, a RING, a B-box type 1 and a B-box type 2, and a coiled-coil region. This phosphoprotein localizes to nuclear bodies where it functions as a transcription factor and tumor suppressor. Its expression is cell-cycle related and it regulates the p53 response to oncogenic signals. The gene is often involved in the translocation with the retinoic acid receptor alpha gene associated with acute promyelocytic leukemia (APL). Extensive alternative splicing of this gene results in several variations of the protein's central and C-terminal regions; all variants encode the same N-terminus. Alternatively spliced transcript variants encoding different isoforms have been identified. [provided by RefSeq, Jul 2008] (NCBI Entrez Gene Database, 5371)

Genes (143):
- NTSR2 (neurotensin receptor 2)
- ATOSB (atos homolog B)
- CRHR2 (corticotropin releasing hormone receptor 2)
- ENTREP3 (endosomal transmembrane epsin interactor 3)
- IRF2 (interferon regulatory factor 2)
- CSNK1D (casein kinase 1 delta)
- HTR7 (5-hydroxytryptamine receptor 7)
- SLC30A3 (solute carrier family 30 member 3)
- FKBP15 (FKBP prolyl isomerase family member 15)
- AP2A2 (adaptor related protein complex 2 subunit alpha 2)
- RBM8A (RNA binding motif protein 8A)
- TUBGCP2 (tubulin gamma complex component 2)
- SPEF1 (sperm flagellar and cilia associated 1)
- PCGF2 (polycomb group ring finger 2)
- PLIN3 (perilipin 3)
- ARPC4 (actin related protein 2/3 complex subunit 4)
- PTPN9 (protein tyrosine phosphatase non-receptor type 9)
- HSF4 (heat shock transcription factor 4)
- HMGXB3 (HMG-box containing 3)
- GPR161 (G protein-coupled receptor 161)
- FDXR (ferredoxin reductase)
- ZNF592 (zinc finger protein 592)
- JAK3 (Janus kinase 3)
- SIK3 (SIK family kinase 3)
- AQP5 (aquaporin 5)
- TMEM94 (transmembrane protein 94)
- SLC9A1 (solute carrier family 9 member A1)
- TPMT (thiopurine S-methyltransferase)
- IKBKG (inhibitor of nuclear factor kappa B kinase regulatory subunit gamma)
- GPR35 (G protein-coupled receptor 35)
- KIFC3 (kinesin family member C3)
- PLK3 (polo like kinase 3)
- LBP (lipopolysaccharide binding protein)
- CD40 (CD40 molecule)
- CRCP (CGRP receptor component)
- FANCG (FA complementation group G)
- TNFRSF25 (TNF receptor superfamily member 25)
- HAUS5 (HAUS augmin like complex subunit 5)
- PVT1 (Pvt1 oncogene)
- LTK (leukocyte receptor tyrosine kinase)
- NEURL1 (neuralized E3 ubiquitin protein ligase 1)
- ADAM15 (ADAM metallopeptidase domain 15)
- BCL2 (BCL2 apoptosis regulator)
- EXTL3 (exostosin like glycosyltransferase 3)
- CDK5R1 (cyclin dependent kinase 5 regulatory subunit 1)
- SLC6A7 (solute carrier family 6 member 7)
- B4GALT3 (beta-1,4-galactosyltransferase 3)
- MTX1 (metaxin 1)
- SPTB (spectrin beta, erythrocytic)
- PML (PML nuclear body scaffold)
- ITPR2 (inositol 1,4,5-trisphosphate receptor type 2)
- PAX8 (paired box 8)
- MMP25 (matrix metallopeptidase 25)
- GHITM (growth hormone inducible transmembrane protein)
- EPOR (erythropoietin receptor)
- CALCOCO1 (calcium binding and coiled-coil domain 1)
- RBBP8 (RB binding protein 8, endonuclease)
- SLC6A9 (solute carrier family 6 member 9)
- PMF1 (polyamine modulated factor 1)
- PNMT (phenylethanolamine N-methyltransferase)
- SLC5A2 (solute carrier family 5 member 2)
- KHNYN (KH and NYN domain containing)
- PCBP3 (poly(rC) binding protein 3)
- CASP2 (caspase 2)
- PRSS16 (serine protease 16)
- MCRS1 (microspherule protein 1)
- MPP2 (MAGUK p55 scaffold protein 2)
- NUDT3 (nudix hydrolase 3)
- MT4 (metallothionein 4)
- MCM3AP (minichromosome maintenance complex component 3 associated protein)
- SLC2A1 (solute carrier family 2 member 1)
- PRPH (peripherin)
- WDR62 (WD repeat domain 62)
- SLC24A1 (solute carrier family 24 member 1)
- PFDN1 (prefoldin subunit 1)
- ZKSCAN3 (zinc finger with KRAB and SCAN domains 3)
- LSM12 (LSM12 homolog)
- HMG20B (high mobility group 20B)
- USP19 (ubiquitin specific peptidase 19)
- WWOX (WW domain containing oxidoreductase)
- NDST1 (N-deacetylase and N-sulfotransferase 1)
- PRKCSH (PRKCSH beta subunit of glucosidase II)
- PPP1R10 (protein phosphatase 1 regulatory subunit 10)
- PIGB (phosphatidylinositol glycan anchor biosynthesis class B)
- RABAC1 (Rab acceptor 1)
- SLC30A1 (solute carrier family 30 member 1)
- AMFR (autocrine motility factor receptor)
- GGT5 (gamma-glutamyltransferase 5)
- BAHD1 (bromo adjacent homology domain containing 1)
- IGHMBP2 (immunoglobulin mu DNA binding protein 2)
- ARAF (A-Raf proto-oncogene, serine/threonine kinase)
- TNP1 (transition protein 1)
- ZBED1 (zinc finger BED-type containing 1)
- SSTR5 (somatostatin receptor 5)
- CNOT4 (CCR4-NOT transcription complex subunit 4)
- MR1 (major histocompatibility complex, class I-related)
- MSX1 (msh homeobox 1)
- CARD10 (caspase recruitment domain family member 10)
- MYO9B (myosin IXB)
- KAT8 (lysine acetyltransferase 8)
- CAMK2B (calcium/calmodulin dependent protein kinase II beta)
- ANKRD12 (ankyrin repeat domain 12)
- ARSL (arylsulfatase L)
- ADAMTSL2 (ADAMTS like 2)
- DHRS1 (dehydrogenase/reductase 1)
- TSPO2 (translocator protein 2)
- HTR4 (5-hydroxytryptamine receptor 4)
- CNTN2 (contactin 2)
- TUB (TUB bipartite transcription factor)
- MC2R (melanocortin 2 receptor)
- F7 (coagulation factor VII)
- MYL2 (myosin light chain 2)
- PCGF1 (polycomb group ring finger 1)
- ACR (acrosin)
- SDC3 (syndecan 3)
- DGCR11 (DiGeorge syndrome critical region gene 11)
- TRA2A (transformer 2 alpha homolog)
- AGER (advanced glycosylation end-product specific receptor)
- MGAT1 (alpha-1,3-mannosyl-glycoprotein 2-beta-N-acetylglucosaminyltransferase)
- RPS6KB2 (ribosomal protein S6 kinase B2)
- EML3 (EMAP like 3)
- RABGGTA (Rab geranylgeranyltransferase subunit alpha)
- SLC12A4 (solute carrier family 12 member 4)
- BTD (biotinidase)
- SLC22A24 (solute carrier family 22 member 24)
- LPAR2 (lysophosphatidic acid receptor 2)
- IRF2BP1 (interferon regulatory factor 2 binding protein 1)
- SH2B1 (SH2B adaptor protein 1)
- IGSF9B (immunoglobulin superfamily member 9B)
- DDX11 (DEAD/H-box helicase 11)
- IKBKE (inhibitor of nuclear factor kappa B kinase subunit epsilon)
- ENTREP1 (endosomal transmembrane epsin interactor 1)
- NFRKB (nuclear factor related to kappaB binding protein)
- DOK1 (docking protein 1)
- ARC (activity regulated cytoskeleton associated protein)
- IFT140 (intraflagellar transport 140)
- DRG2 (developmentally regulated GTP binding protein 2)
- CNP (2',3'-cyclic nucleotide 3' phosphodiesterase)
- ITGAV (integrin subunit alpha V)
- GRIK5 (glutamate ionotropic receptor kainate type subunit 5)
- CRYBA4 (crystallin beta A4)
- KLHL18 (kelch like family member 18)
- HSPB2 (heat shock protein family B (small) member 2)

Link: http://www.broadinstitute.org/gsea/msigdb/cards/MORF_PML
